Organism: Mus musculus
Source: Gene Ontology annotations
Aspect: molecular function
Evidence codes: IDA direct assay; IEA electronic annotation; ISO sequence orthology; ISS sequence or structural similarity

Genes annotated directly (5):
- Ihh (Indian hedgehog): enables, ISS; ISO
- Pcsk9 (proprotein convertase subtilisin/kexin type 9): enables, IDA PMID:22580899
- Pltp (phospholipid transfer protein): enables, ISS; IEA; ISO
- Trem2 (triggering receptor expressed on myeloid cells 2): enables, IEA; ISO
- Vldlr (very low density lipoprotein receptor): enables, ISO

GO term: very-low-density lipoprotein particle binding
Binding to a very-low-density lipoprotein particle, a triglyceride-rich lipoprotein particle that is typically composed of APOB100, APOE and APOCs and has a density of about 1.006 g/ml and a diameter of between 20-80 nm.
Identifier: GO:0034189
Synonyms: very-low-density lipoprotein binding; VLDL binding
Parent terms: is a protein binding; is a lipoprotein particle binding
